peroxisome biogenesis disorder 6A
Homo sapiens, Rat Genome Database disease ontology annotations

A Zellweger syndrome that has material basis in homozygous or compound heterozygous mutation in the PEX10 gene on chromosome 1p36.

Identifier: DOID:0080481
Synonyms: PBD6A; Peroxisome Biogenesis Disorder 6A (Zellweger)
Parent terms: is a peroxisomal biogenesis disorder; is a Zellweger syndrome
Evidence codes: IAGP association of genotype and phenotype

Genes annotated directly (1):
- PEX10 (peroxisomal biogenesis factor 10): IAGP from ClinVar; IAGP from OMIM; IAGP from ClinVar PMID:10862081; 7 more
